Muscle-endothelial Cell Of Vascular Tree
Homo sapiens, Enrichr library Tabula Sapiens

Set type: marker genes of a cell type
Resource: https://tabula-sapiens-portal.ds.czbiohub.org/

Genes (100):
- MT-CO3 (mitochondrially encoded cytochrome c oxidase III)
- RPL18 (ribosomal protein L18)
- RPLP1 (ribosomal protein lateral stalk subunit P1)
- MT2A (metallothionein 2A)
- TMSB4X (thymosin beta 4 X-linked)
- RPL18A (ribosomal protein L18a)
- MT-CO2 (mitochondrially encoded cytochrome c oxidase II)
- RPL8 (ribosomal protein L8)
- RPS19 (ribosomal protein S19)
- RPS11 (ribosomal protein S11)
- RPL32 (ribosomal protein L32)
- RPL39 (ribosomal protein L39)
- MT-ND2 (mitochondrially encoded NADH dehydrogenase 2)
- RPL7A (ribosomal protein L7a)
- SOD2 (superoxide dismutase 2)
- RPL26 (ribosomal protein L26)
- RPL27A (ribosomal protein L27a)
- EMP1 (epithelial membrane protein 1)
- RPLP2 (ribosomal protein lateral stalk subunit P2)
- RPL3 (ribosomal protein L3)
- RPS18 (ribosomal protein S18)
- RPL37A (ribosomal protein L37a)
- IGFBP7 (insulin like growth factor binding protein 7)
- CCL2 (C-C motif chemokine ligand 2)
- CD74 (CD74 molecule)
- IFITM3 (interferon induced transmembrane protein 3)
- RPS27 (ribosomal protein S27)
- RPL37 (ribosomal protein L37)
- DNAJA1 (DnaJ heat shock protein family (Hsp40) member A1)
- YBX3 (Y-box binding protein 3)
- TM4SF1 (transmembrane 4 L six family member 1)
- RPS4X (ribosomal protein S4 X-linked)
- STC1 (stanniocalcin 1)
- MT-ND5 (mitochondrially encoded NADH dehydrogenase 5)
- RPL11 (ribosomal protein L11)
- TPT1 (tumor protein, translationally-controlled 1)
- MT-ND3 (mitochondrially encoded NADH dehydrogenase 3)
- RPL34 (ribosomal protein L34)
- ADAMTS9 (ADAM metallopeptidase with thrombospondin type 1 motif 9)
- RPS15 (ribosomal protein S15)
- RPL15 (ribosomal protein L15)
- MT-ATP6 (mitochondrially encoded ATP synthase 6)
- RPL13A (ribosomal protein L13a)
- HSP90AB1 (heat shock protein 90 alpha family class B member 1)
- SOCS3 (suppressor of cytokine signaling 3)
- EIF1 (eukaryotic translation initiation factor 1)
- RPS9 (ribosomal protein S9)
- RPS13 (ribosomal protein S13)
- ADAMTS1 (ADAM metallopeptidase with thrombospondin type 1 motif 1)
- EEF1A1 (eukaryotic translation elongation factor 1 alpha 1)
- RPL41 (ribosomal protein L41)
- RPL36 (ribosomal protein L36)
- SELE (selectin E)
- RPS27A (ribosomal protein S27a)
- IFI27 (interferon alpha inducible protein 27)
- RPS24 (ribosomal protein S24)
- RPL12 (ribosomal protein L12)
- HSP90AA1 (heat shock protein 90 alpha family class A member 1)
- HLA-E (major histocompatibility complex, class I, E)
- CDKN1A (cyclin dependent kinase inhibitor 1A)
- SPARCL1 (SPARC like 1)
- RPL9 (ribosomal protein L9)
- RPS6 (ribosomal protein S6)
- ITM2B (integral membrane protein 2B)
- B2M (beta-2-microglobulin)
- RPS23 (ribosomal protein S23)
- HSPA1B (heat shock protein family A (Hsp70) member 1B)
- RPL35A (ribosomal protein L35a)
- HSPA1A (heat shock protein family A (Hsp70) member 1A)
- IL6 (interleukin 6)
- NFKBIA (NFKB inhibitor alpha)
- RPL28 (ribosomal protein L28)
- MT-CYB (mitochondrially encoded cytochrome b)
- RPS3 (ribosomal protein S3)
- RPS28 (ribosomal protein S28)
- ADIRF (adipogenesis regulatory factor)
- VIM (vimentin)
- AKAP12 (A-kinase anchoring protein 12)
- RPS3A (ribosomal protein S3A)
- H3-3B (H3.3 histone B)
- ACTG1 (actin gamma 1)
- MT-ND1 (mitochondrially encoded NADH dehydrogenase 1)
- HSPD1 (heat shock protein family D (Hsp60) member 1)
- RPL21 (ribosomal protein L21)
- RPS14 (ribosomal protein S14)
- ACKR1 (atypical chemokine receptor 1 (Duffy blood group))
- RPL29 (ribosomal protein L29)
- RPS20 (ribosomal protein S20)
- FAU (FAU ubiquitin like and ribosomal protein S30 fusion)
- TMSB10 (thymosin beta 10)
- RPS8 (ribosomal protein S8)
- RPS2 (ribosomal protein S2)
- RPL30 (ribosomal protein L30)
- RPS15A (ribosomal protein S15a)
- PTMA (prothymosin alpha)
- MT-ND4 (mitochondrially encoded NADH dehydrogenase 4)
- RPS7 (ribosomal protein S7)
- MT-CO1 (mitochondrially encoded cytochrome c oxidase I)
- RPL19 (ribosomal protein L19)
- HSPH1 (heat shock protein family H (Hsp110) member 1)
